PMC10559930__F1
Homo sapiens, Harmonizome dataset PFOCR Pathway Figure Associations 2024

Mechanism involved in ZNF703 including the signaling pathway, upstream regulation network and downstream targets (Pathway Figure Optical Character Recognition, )

Study: PMC10559930
Link: https://pfocr.wikipathways.org/figures/PMC10559930__F1.html
Set type: pathway
Association: protein-pathway associations extracted from figures in published literature
Measurement: association by literature curation

Genes (8):
E2F1, ZNF703, CLDN4, MTOR, NCOR2, DCAF7, CDH1, RB1
